Phenotype: metal resistance: increased (tin(II) chloride)
Species: Saccharomyces cerevisiae S288C
Database: Saccharomyces Genome Database phenotype annotations
Parent terms: is a metal resistance: increased

Genes whose perturbation gives this phenotype (6):
- ZRT2 (low-affinity Zn(2+) transporter ZRT2): null, classical genetics PMID:22055569
- FET4 (Fet4p): null, classical genetics PMID:22055569
- CTR2 (low-affinity Cu transporter): null, classical genetics PMID:22055569
- AFT1 (DNA-binding transcription factor AFT1): null, classical genetics PMID:22055569
- ZAP1 (Zap1p): null, classical genetics PMID:22055569
- MAC1 (Mac1p): null, classical genetics PMID:22055569
